Set: RETINITIS PIGMENTOSA 1
Species: Homo sapiens
Database: Enrichr library DisGeNET
Set type: genes associated with a disease
Resource: https://www.disgenet.org

Genes (18):
AGTPBP1 AIFM1 CCDC66 CFAP418 CLRN1 CRB2 FGFR2 GRIN2B KL MT2A NGF PDE6A PDE6B PDE6G PTEN RHO RP1 SLC6A6
